Organism: Homo sapiens
Source: Enrichr library PheWeb 2019
Set type: genes mapped to variants associated with a trait
Resource: http://pheweb.sph.umich.edu/

Genes (16):
FBXL7, NXPH2, TUSC1, PADI2, MYO3B, RAET1E, RNF152, SLX9, AP001579.1, KLHL3, EYA1, LINC01547, SDHB, SOX5, CYP7B1, ANO5

Gene set: Corneal opacity
